TG(18:3(9Z,12Z,15Z)/22:1(13Z)/20:4(8Z,11Z,14Z,17Z))
Homo sapiens, Harmonizome dataset HMDB Metabolites of Enzymes

Link: http://www.hmdb.ca/metabolites/HMDB55241
Set type: metabolite
Association: protein-metabolite associations by manual literature curation
Measurement: association by literature curation

Genes (34):
- PNLIPRP1 (pancreatic lipase related protein 1)
- CPT1B (carnitine palmitoyltransferase 1B)
- CD36 (CD36 molecule (CD36 blood group))
- LIPA (lipase A, lysosomal acid type)
- LIPF (lipase F, gastric type)
- LIPC (lipase C, hepatic type)
- PNPLA3 (patatin like domain 3, 1-acylglycerol-3-phosphate O-acyltransferase)
- PNLIPRP2 (pancreatic lipase related protein 2 (gene/pseudogene))
- CEL (carboxyl ester lipase)
- CPT1A (carnitine palmitoyltransferase 1A)
- DGAT2 (diacylglycerol O-acyltransferase 2)
- LPL (lipoprotein lipase)
- MGLL (monoglyceride lipase)
- SLC27A1 (solute carrier family 27 member 1)
- APOA4 (apolipoprotein A4)
- APOA5 (apolipoprotein A5)
- LIPE (lipase E, hormone sensitive type)
- MOGAT3 (monoacylglycerol O-acyltransferase 3)
- CETP (cholesteryl ester transfer protein)
- PNLIP (pancreatic lipase)
- MOGAT1 (monoacylglycerol O-acyltransferase 1)
- APOB (apolipoprotein B)
- APOC3 (apolipoprotein C3)
- CES1 (carboxylesterase 1)
- PNPLA4 (patatin like domain 4, phospholipase and triacylglycerol lipase)
- LIPG (lipase G, endothelial type)
- MOGAT2 (monoacylglycerol O-acyltransferase 2)
- APOA1 (apolipoprotein A1)
- PLB1 (phospholipase B1)
- CPT2 (carnitine palmitoyltransferase 2)
- MTTP (microsomal triglyceride transfer protein)
- APOE (apolipoprotein E)
- DGAT1 (diacylglycerol O-acyltransferase 1)
- P4HB (prolyl 4-hydroxylase subunit beta)
